Organism: Candidozyma auris
Source: Gene Ontology annotations
Aspect: biological process
Evidence codes: IEA electronic annotation

Genes annotated directly (1):
- B9J08_003765: acts upstream of or within, IEA

GO term: phosphatidylinositol-3-phosphate biosynthetic process
The chemical reactions and pathways resulting in the formation of phosphatidylinositol-3-phosphate, a phosphatidylinositol monophosphate carrying the phosphate group at the 3-position.
Identifier: GO:0036092
Synonyms: phosphatidylinositol-3-phosphate anabolism; phosphatidylinositol-3-phosphate biosynthesis; phosphatidylinositol-3-phosphate formation; phosphatidylinositol-3-phosphate synthesis; PI(3)P biosynthesis; PtdIns3P biosynthesis
Parent terms: is a phosphatidylinositol phosphate biosynthetic process
